# PMC10243915-uxad037 Suppl Supplementary Table s1a.pdf-477-APEG1 SPEG

Organism: Homo sapiens
Source: Enrichr library Rummagene kinases
Set type: gene sets mined from supplementary tables of open-access papers
Resource: https://rummagene.com/

Genes (22):
- BCAP29 (B cell receptor associated protein 29)
- CAND1 (cullin associated and neddylation dissociated 1)
- CLEC4C (C-type lectin domain family 4 member C)
- CYP3A5 (cytochrome P450 family 3 subfamily A member 5)
- CYP4V2 (cytochrome P450 family 4 subfamily V member 2)
- DCAF7 (DDB1 and CUL4 associated factor 7)
- DYNLL2 (dynein light chain LC8-type 2)
- GABRA3 (gamma-aminobutyric acid type A receptor subunit alpha3)
- GNAI3 (G protein subunit alpha i3)
- IRF3 (interferon regulatory factor 3)
- MOS (MOS proto-oncogene, serine/threonine kinase)
- MSTO1 (misato mitochondrial distribution and morphology regulator 1)
- NEFM (neurofilament medium chain)
- PCDHAC2 (protocadherin alpha subfamily C, 2)
- ROMO1 (reactive oxygen species modulator 1)
- SALL3 (spalt like transcription factor 3)
- TXN2 (thioredoxin 2)
- UEVLD (UEV and lactate/malate dehyrogenase domains)
- USP31 (ubiquitin specific peptidase 31)
- USP32 (ubiquitin specific peptidase 32)
- USP6 (ubiquitin specific peptidase 6)
- ZNF608 (zinc finger protein 608)

Study: PMC10243915
